# Genes causing coloboma in humans.

Organism: Homo sapiens
Source: Enrichr library Enrichr Users Contributed Lists 2020
Set type: gene lists contributed by users
Resource: https://maayanlab.cloud/Enrichr

Genes (88):
ABCB6, ACTB, ACTG1, ALDH1A3, ALG3, ALX1, ATOH7, BCOR, BMP4, BMP7, CHD7, CLDN19, CREBBP, CRIM1, CRYAA, DPYD, FAT1, FBN1, FBN2, FGFR1, FGFR2, FLNA, FOXA2, FOXE3, FREM1,
FZD5, GDF3, GDF6, GJA8, HMGB3, HMX1, IGBP1, IGBP1C, IPO13, KCTD1, KMT2D, LCP1, LRP2, MAB21L2, MAF, MIR204, MITF, MKS1, MSX2, OTX2, PACS1, PAX2, PAX6, PDE6D, PIGL,
PITX2, POMT1, PQBP1, PRR12, PTCH1, PTPN11, PUF60, RAB3GAP1, RARB, RAX, RBP4, RERE, SALL1, SALL2, SALL4, SCLT1, SEMA3E, SHH, SIX3, SIX6, SMOC1, SOX2, SOX3, SPINT2, SRD5A3,
STRA6, TBC1D32, TCOF1, TENM3, TFAP2A, TGDS, TMEM67, VAX1, VSX2, WASHC5, WDR11, YAP1, ZEB2
